GO term: glycine N-choloyltransferase activity
Species: Homo sapiens
Database: Gene Ontology annotations
Description: Catalysis of the reaction: choloyl-CoA + glycine = CoA + glycocholate.
Identifier: GO:0047963
Parent terms: is a acyltransferase activity, transferring groups other than amino-acyl groups
Aspect: molecular function
Evidence codes: EXP inferred from experiment; IDA direct assay; IEA electronic annotation

Genes annotated directly (1):
- BAAT (bile acid-CoA:amino acid N-acyltransferase): enables, EXP PMID:12239217; IDA PMID:12810727; IDA PMID:2037576; IDA PMID:8034703; 1 more
